microtubule nucleator activity
Canis lupus familiaris, Gene Ontology annotations

The action of a molecule that provides a shape mimicking the end of a microtubule to seed the formation of a new microtubule via self-assembly.

Identifier: GO:0140490
Synonyms: microtubule nucleation template activity
Parent terms: is a molecular template activity
Aspect: molecular function
Evidence codes: IBA biological aspect of ancestor

Genes annotated directly (2):
- TUBG1 (tubulin, gamma 1): enables, IBA
- TUBG2: enables, IBA
